Autosomal dominant Charcot-Marie-Tooth disease type 2B ORPHA:99936
Homo sapiens, Enrichr library Orphanet Augmented 2021

Set type: genes associated with a disease
Resource: http://www.orphadata.org/

Genes (101):
- ANP32B (acidic nuclear phosphoprotein 32 family member B)
- ARF1 (ARF GTPase 1)
- ARHGAP1 (Rho GTPase activating protein 1)
- ARHGDIA (Rho GDP dissociation inhibitor alpha)
- ARL2BP (ARF like GTPase 2 binding protein)
- ATF7 (activating transcription factor 7)
- ATP6AP1 (ATPase H+ transporting accessory protein 1)
- ATP6V0C (ATPase H+ transporting V0 subunit c)
- ATP6V1E1 (ATPase H+ transporting V1 subunit E1)
- ATP6V1F (ATPase H+ transporting V1 subunit F)
- BANF1 (barrier to autointegration nuclear assembly factor 1)
- BET1L (Bet1 golgi vesicular membrane trafficking protein like)
- BRK1 (BRICK1 subunit of SCAR/WAVE actin nucleating complex)
- CAPZB (capping actin protein of muscle Z-line subunit beta)
- CCNK (cyclin K)
- CDK2AP2 (cyclin dependent kinase 2 associated protein 2)
- CHMP2A (charged multivesicular body protein 2A)
- COPS6 (COP9 signalosome subunit 6)
- CSTB (cystatin B)
- CTDNEP1 (CTD nuclear envelope phosphatase 1)
- CYB5R3 (cytochrome b5 reductase 3)
- DAP (death associated protein)
- DEDD (death effector domain containing)
- DLGAP4 (DLG associated protein 4)
- DNTTIP1 (deoxynucleotidyltransferase terminal interacting protein 1)
- DYNLRB1 (dynein light chain roadblock-type 1)
- EIF1 (eukaryotic translation initiation factor 1)
- EMC7 (ER membrane protein complex subunit 7)
- FAM222B (family with sequence similarity 222 member B)
- FKBP1A (FKBP prolyl isomerase 1A)
- FTH1 (ferritin heavy chain 1)
- GABARAP (GABA type A receptor-associated protein)
- GNG5 (G protein subunit gamma 5)
- GORASP2 (golgi reassembly stacking protein 2)
- HEBP1 (heme binding protein 1)
- LAMTOR1 (late endosomal/lysosomal adaptor, MAPK and MTOR activator 1)
- LAPTM4A (lysosomal protein transmembrane 4 alpha)
- LSM10 (LSM10, U7 small nuclear RNA associated)
- MAP1LC3B (microtubule associated protein 1 light chain 3 beta)
- MBD6 (methyl-CpG binding domain protein 6)
- MIEN1 (migration and invasion enhancer 1)
- MLF2 (myeloid leukemia factor 2)
- MOSPD3 (motile sperm domain containing 3)
- MTATP6P1 (MT-ATP6 pseudogene 1)
- MTND2P28 (MT-ND2 pseudogene 28)
- NAA60 (N-alpha-acetyltransferase 60, NatF catalytic subunit)
- NAPA (NSF attachment protein alpha)
- NCSTN (nicastrin)
- PATL1 (PAT1 homolog 1, processing body mRNA decay factor)
- PCBP1 (poly(rC) binding protein 1)
- PFN1 (profilin 1)
- PITPNA (phosphatidylinositol transfer protein alpha)
- PITPNB (phosphatidylinositol transfer protein beta)
- PLBD2 (phospholipase B domain containing 2)
- PPDPF (pancreatic progenitor cell differentiation and proliferation factor)
- PPP1R11 (protein phosphatase 1 regulatory inhibitor subunit 11)
- PRAF2 (PRA1 domain family member 2)
- PRCC (proline rich mitotic checkpoint control factor)
- PRR13 (proline rich 13)
- PRR14 (proline rich 14)
- PSMC5 (proteasome 26S subunit, ATPase 5)
- PSME3 (proteasome activator subunit 3)
- PSMF1 (proteasome inhibitor subunit 1)
- RAB11B (RAB11B, member RAS oncogene family)
- RAB14 (RAB14, member RAS oncogene family)
- RAB1A (RAB1A, member RAS oncogene family)
- RAB1B (RAB1B, member RAS oncogene family)
- RAB5B (RAB5B, member RAS oncogene family)
- RAB5C (RAB5C, member RAS oncogene family)
- RAB7A (RAB7A, member RAS oncogene family)
- RAC1 (Rac family small GTPase 1)
- RNASEK (ribonuclease K)
- RNF167 (ring finger protein 167)
- RRAGA (Ras related GTP binding A)
- RTL8A (retrotransposon Gag like 8A)
- S100A11 (S100 calcium binding protein A11)
- SCAMP2 (secretory carrier membrane protein 2)
- SEPHS2 (selenophosphate synthetase 2)
- SF3B4 (splicing factor 3b subunit 4)
- SH3BGRL3 (SH3 domain binding glutamate rich protein like 3)
- SLC35A4 (solute carrier family 35 member A4)
- SLC9A1 (solute carrier family 9 member A1)
- SMG7 (SMG7 nonsense mediated mRNA decay factor)
- SP2 (Sp2 transcription factor)
- SRPRA (SRP receptor subunit alpha)
- STX4 (syntaxin 4)
- SZRD1 (SUZ RNA binding domain containing 1)
- TICAM1 (TIR domain containing adaptor molecule 1)
- TMEM214 (transmembrane protein 214)
- TPP1 (tripeptidyl peptidase 1)
- TRAPPC1 (trafficking protein particle complex subunit 1)
- TSG101 (tumor susceptibility 101)
- TXN2 (thioredoxin 2)
- UBAP1 (ubiquitin associated protein 1)
- UBE2A (ubiquitin conjugating enzyme E2 A)
- UBE2V1 (ubiquitin conjugating enzyme E2 V1)
- USB1 (U6 snRNA biogenesis phosphodiesterase 1)
- WASF2 (WASP family member 2)
- WBP2 (WW domain binding protein 2)
- YIPF3 (Yip1 domain family member 3)
- ZYX (zyxin)
